GO term: sno(s)RNA catabolic process
Species: Schizosaccharomyces pombe
Database: Gene Ontology annotations
Description: The chemical reactions and pathways resulting in the breakdown of snoRNA, small nucleolar RNA, any of a class of small RNAs that are associated with the eukaryotic nucleus as components of small nucleolar ribonucleoproteins.
Identifier: GO:0016077
Synonyms: sno(s)RNA breakdown; sno(s)RNA catabolism; sno(s)RNA degradation
Parent terms: is a RNA catabolic process; is a sno(s)RNA metabolic process
Child terms with annotated genes: nuclear polyadenylation-dependent snoRNA catabolic process (2)
Aspect: biological process
Evidence codes: ISO sequence orthology

Genes annotated directly (1):
- cid14 (TRAMP complex poly(A) polymerase subunit Cid14): involved in, ISO

Further genes annotated to more specific terms (2):
rrp6, air1
